Organism: Homo sapiens
Source: miEAA, miRTarBase mature

microRNAs (3):
hsa-miR-155-5p, hsa-miR-125b-1-3p, hsa-miR-335-5p

microRNA set: TACSTD2
